Organism: Mus musculus
Source: Gene Ontology annotations
Aspect: molecular function
Evidence codes: IBA biological aspect of ancestor; IEA electronic annotation; ISO sequence orthology; ISS sequence or structural similarity

Genes annotated directly (3):
- Gabbr1 (gamma-aminobutyric acid type B receptor subunit 1): contributes to, ISS; IEA; ISO | enables, IEA; ISS; IBA; ISO
- Gabbr2 (gamma-aminobutyric acid type B receptor subunit 2): contributes to, IEA; ISO | enables, IEA; IBA; ISO
- Gpr156: enables, IEA; IBA

GO term: G protein-coupled GABA receptor activity
Combining with the amino acid gamma-aminobutyric acid (GABA, 4-aminobutyrate) and transmitting the signal across the membrane by activating an associated G-protein; promotes the exchange of GDP for GTP on the alpha subunit of a heterotrimeric G-protein complex.
Identifier: GO:0004965
Synonyms: G-protein coupled GABA receptor activity
Parent terms: is a G protein-coupled receptor activity; is a GABA receptor activity
